hyp9
Caenorhabditis elegans, WormBase anatomy annotations

Tail ventral hypodermis, 9th hypodermis cell

Identifier: WBbt:0004380
Parent terms: is a hypodermal cell; part of tail hypodermis

Genes expressed here (54):
- wrt-8 (Warthog protein 8 N-product): WBPaper00003717
- nhr-41 (Nuclear Hormone Receptor family;Nuclear hormone receptor E75;Nuclear receptor): WBPaper00006412
- qua-1 (Protein qua-1): WBPaper00026763; WBPaper00027129
- ceh-88 (Homeobox domain-containing protein): WBPaper00029055
- nas-36 (Zinc metalloproteinase nas-36): WBPaper00024242
- lin-44 (Abnormal cell lineage protein 44): WBPaper00002293; WBPaper00028436; WBPaper00038522; 1 more
- itr-1 (Inositol 1,4,5-trisphosphate receptor itr-1): WBPaper00003693
- nrf-6 (Nose resistant to fluoxetine protein 6): uncertain, WBPaper00003655
- nas-7 (Zinc metalloproteinase nas-7): uncertain, WBPaper00035910
- elt-3 (Transcription factor elt-3): WBPaper00003515
- peb-1 (FLYWCH-type zinc finger-containing protein peb-1): WBPaper00004526
- php-3 (Homeobox protein php-3): uncertain, WBPaper00038232
- apl-1 (Amyloid-beta-like protein): WBPaper00037623
- nas-33 (Zinc metalloproteinase nas-33): WBPaper00035910
- ace-2 (Carboxylic ester hydrolase): WBPaper00006040
- lon-2 (LONg): uncertain, WBPaper00029002
- hpl-1 (Chromobox protein homolog hpl-1): WBPaper00028349
- ndg-4 (Nose resistant-to-fluoxetine protein N-terminal domain-containing protein): uncertain, WBPaper00003655
- cpz-1 (Cathepsin Z-1): uncertain, WBPaper00006379
- grl-26 (Ground-like domain-containing protein): WBPaper00066976
- smf-3 (NRAMP-like transporter smf-3): WBPaper00035485
- lin-29 (C2H2-type domain-containing protein;Zinc finger transcription factor lin-29): WBPaper00002521
- cki-1 (Cyclin-dependent kinase inhibitor 1): WBPaper00029059
- vha-17 (V-type proton ATPase subunit e): WBPaper00026591
- mlt-10 (Molting protein mlt-10): WBPaper00026763; WBPaper00036066
- unc-73 (CRAL-TRIO domain-containing protein;DH domain-containing protein;Rho guanine nucleotide exchange factor 26;Triple functional domain protein): WBPaper00003027
- rncs-1 (ncRNA): WBPaper00032126
- nhr-208 (Nuclear Hormone Receptor family): WBPaper00036257
- nas-37 (Zinc metalloproteinase nas-37): WBPaper00024242
- wrt-1 (Warthog protein 1 N-product): WBPaper00003717
- sur-5 (Acetoacetyl-CoA synthetase): WBPaper00003142
- mfb-1 (F-box domain-containing protein): WBPaper00024548
- vab-7 (Homeobox protein vab-7): WBPaper00005153
- cri-2 (Putative metalloproteinase inhibitor tag-225): WBPaper00031003
- lon-3 (Cuticle collagen lon-3): WBPaper00005272
- Y18D10A.23 (Amino acid transporter transmembrane domain-containing protein): uncertain, WBPaper00005281
- inx-11 (Innexin;Innexin-11): WBPaper00005286
- smoc-1 (Thyroglobulin type-1 domain-containing protein): WBPaper00055882
- cut-6 (Cuticlin-6): WBPaper00006072
- ceh-14 (LIM/homeobox protein ceh-14): WBPaper00004435
- bli-1 (Cuticle collagen bli-1): WBPaper00066976
- mlt-8 (uncharacterized protein): WBPaper00026763
- unc-115 (Actin-binding lim zn-finger protein limatin involved in axon guidance): uncertain, WBPaper00003196
- daf-4 (Cell surface receptor daf-4;Serine/threonine-protein kinase receptor;receptor protein serine/threonine kinase): WBPaper00002915; WBPaper00038232
- psa-3 (Transcriptional coregulator psa-3): WBPaper00027741
- daf-3 (Smad protein daf-3): WBPaper00002915
- sem-4 (Spalt-like protein sem-4): WBPaper00004300
- cdc-42 (Cell division control protein 42 homolog): WBPaper00053971
- dmd-3 (Doublesex- and mab-3-related transcription factor dmd-3): WBPaper00031953
- wrt-4 (Warthog protein 4 N-product): WBPaper00003717
- nhr-25 (Nuclear hormone receptor family member nhr-25): WBPaper00038232 | uncertain, WBPaper00004124
- nhr-206 (Nuclear receptor): WBPaper00036257
- mab-23 (DM domain-containing protein mab-23): WBPaper00005463
- glb-1 (Globin-like protein): uncertain, WBPaper00032254

Genes expressed here: WBPaper00032329 (23):
let-7, lin-4, mir-230, mir-231, mir-235, mir-237, mir-238, mir-241, mir-245, mir-35, mir-359, mir-41, mir-42, mir-44, mir-46, mir-47, mir-53, mir-57, mir-71, mir-785, mir-788, mir-79, mir-84

Genes expressed here: WBPaper00005281 (5):
btbd-10 H10E21.1 nud-2 R09A8.5 tmem-184

Genes expressed here: WBPaper00038232 (9):
arl-1, inx-12, nob-1, lit-1, vav-1, blmp-1, inx-13, sma-3, abcx-1
